PGBD4 (Homo sapiens): relations recorded in MSigDB transcription factor motif sets

PGBD4 has its expression controlled by LEF1; PAX6.